Organism: Xenopus tropicalis
Source: Gene Ontology annotations
Aspect: molecular function
Evidence codes: IBA biological aspect of ancestor; IEA electronic annotation; IEP expression pattern; ISS sequence or structural similarity

Genes annotated directly (3):
- sox9 (SRY-box 9): enables, IEP (part of neural crest formation) PMID:22927467; IEP (part of inner ear development) PMID:22927467
- hdac3 (histone deacetylase 3): enables, ISS
- limd1 (LIM domains containing 1): enables, ISS; IEA; IBA

Genes annotated directly: enables, IEA (10):
ctbp2 hsbp1 hsbp1l1 kctd10 kdm1a ncor1 sfmbt2 spen trim28 zmynd11

Genes annotated directly: enables, IEA; IBA (16):
- ctbp2l (C-terminal binding protein 2 like)
- uxt (ubiquitously expressed prefoldin like chaperone)
- sin3b
- cirsr
- tbl1x (transducin beta like 1 X-linked)
- sap18 (Sin3A associated protein 18kDa)
- runx1t1 (RUNX1 translocation partner 1)
- scai (suppressor of cancer cell invasion)
- cbfa2t3 (CBFA2/RUNX1 translocation partner 3)
- ctbp1 (C-terminal binding protein 1)
- tbl1xr1 (transducin (beta)-like 1 X-linked receptor 1)
- ncor2
- sin3a
- phf12 (PHD finger protein 12)
- cbfa2t2 (CBFA2/RUNX1 translocation partner 2)
- wtip (WT1 interacting protein)

Genes annotated directly: enables, IBA (61):
- atn1 (atrophin 1)
- basp1 (brain abundant membrane attached signal protein 1)
- bcor
- bcorl1
- cabin1 (calcineurin binding protein 1)
- casp8ap2 (caspase 8 associated protein 2)
- cdyl (chromodomain Y like)
- daxx (death-associated protein 6)
- dmap1 (DNA methyltransferase 1 associated protein 1)
- hipk2 (homeodomain interacting protein kinase 2)
- id2 (inhibitor of DNA binding 2)
- id3 (inhibitor of DNA binding 3, HLH protein)
- id4 (inhibitor of DNA binding 4, HLH protein)
- irf2bp2 (interferon regulatory factor 2 binding protein 2)
- irf2bpl (interferon regulatory factor 2 binding protein-like)
- kctd15 (potassium channel tetramerization domain containing 15)
- lmcd1 (LIM and cysteine-rich domains 1)
- LOC100485144
- LOC100491162 (protein mono-ADP-ribosyltransferase PARP15)
- LOC100498424 (serine/threonine-protein phosphatase 6 regulatory ankyrin repeat subunit B)
- LOC101731378
- LOC101731886 (protein mono-ADP-ribosyltransferase PARP15-like)
- LOC105947701
- LOC108648817 (protein mono-ADP-ribosyltransferase PARP15-like)
- LOC108648819
- LOC116407752 (protein mono-ADP-ribosyltransferase PARP15-like)
- mideas (mitotic deacetylase associated SANT domain protein)
- mier1 (mesoderm induction early response 1, transcriptional regulator)
- mier2 (mesoderm induction early response 1, family member 2)
- mier3 (mesoderm induction early response 1, family member 3)
- mta1 (metastasis associated 1)
- mta2 (metastasis associated 1 family member 2)
- mybbp1a (MYB binding protein 1a)
- n4bp2l2 (NEDD4 binding protein 2-like 2)
- nr0b1 (nuclear receptor subfamily 0 group B member 1)
- nr0b2 (nuclear receptor subfamily 0 group B member 2)
- nrip1 (nuclear receptor interacting protein 1)
- parp10 (poly(ADP-ribose) polymerase family member 10)
- parp14 (poly(ADP-ribose) polymerase family member 14 gene 1)
- parp14.2 (poly (ADP-ribose) polymerase family, member 14, gene 2)
- parp14.3 (protein mono-ADP-ribosyltransferase PARP14, gene 3)
- parp9 (poly(ADP-ribose) polymerase family member 9)
- phf24 (PHD finger protein 24)
- rcor1
- rcor2
- rcor3
- rere (arginine-glutamic acid dipeptide repeats)
- sirt1 (sirtuin 1)
- sirt6 (sirtuin 6)
- tle1 (transducin like enhancer of split 1)
- tle2 (transducin like enhancer of split 2)
- tle4
- tob1 (transducer of ERBB2, 1)
- tob2 (transducer of ERBB2, 2)
- trerf1 (transcriptional regulating factor 1)
- uri1 (URI1 prefoldin-like chaperone)
- wwtr1
- yap1 (Yes associated protein 1)
- zfpm1 (zinc finger protein, FOG family member 1)
- zfpm2 (zinc finger protein, FOG family member 2)
- zmynd8 (zinc finger, MYND-type containing 8)

GO term: transcription corepressor activity
A transcription coregulator activity that represses or decreases the transcription of specific gene sets via binding to a DNA-binding transcription factor at a specific genomic locus, either on its own or as part of a complex. Corepressors often act by altering chromatin structure and modifications. For example, one class of transcription corepressors modifies chromatin structure through covalent modification of histones. A second class remodels the conformation of chromatin in an ATP-dependent fashion. A third class modulates interactions of DNA-bound DNA-binding transcription factors with other transcription coregulators.
Identifier: GO:0003714
Synonyms: transcription co-repressor activity
Parent terms: is a transcription coregulator activity
